# positive regulation of fibroblast proliferation (GO:0048146)

Organism: Rattus norvegicus
Source: miEAA, GO Annotations indirect mature

microRNAs (13):
- rno-let-7a-5p
- rno-let-7d-3p
- rno-miR-1-3p
- rno-miR-128-3p
- rno-miR-129-5p
- rno-miR-132-3p
- rno-miR-18a-5p
- rno-miR-206-3p
- rno-miR-212-3p
- rno-miR-320-3p
- rno-miR-335
- rno-miR-338-3p
- rno-miR-34a-3p
